Compound: PD243764
Species: Homo sapiens
Database: Probes & Drugs

Targets (62):
- MAPKAPK5 (MAPK activated protein kinase 5): biochemical pActivity 6.6
- CAMK2B (calcium/calmodulin dependent protein kinase II beta): biochemical pActivity 5.5
- CAMK2G (calcium/calmodulin dependent protein kinase II gamma): biochemical pActivity 5.5
- CLK2 (CDC like kinase 2): biochemical pActivity 6.0
- CDK19 (cyclin dependent kinase 19): biochemical pActivity 6.0
- CAMK1 (calcium/calmodulin dependent protein kinase I): biochemical pActivity 5.4
- MAPKAPK2 (MAPK activated protein kinase 2): biochemical pActivity 5.9
- PRKAA1 (protein kinase AMP-activated catalytic subunit alpha 1): biochemical pActivity 6.4
- BRSK1 (BR serine/threonine kinase 1): biochemical pActivity 5.8
- PDPK1 (3-phosphoinositide dependent protein kinase 1): biochemical pActivity 5.8
- MAP3K20 (mitogen-activated protein kinase kinase kinase 20): biochemical pActivity 5.6
- PBK (PDZ binding kinase): biochemical pActivity 6.7
- DYRK3 (dual specificity tyrosine phosphorylation regulated kinase 3): biochemical pActivity 7.1
- GSK3A (glycogen synthase kinase 3 alpha): biochemical pActivity 5.8
- SRPK1 (SRSF protein kinase 1): biochemical pActivity 7.0
- AXL (AXL receptor tyrosine kinase): biochemical pActivity 6.4
- MAP4K5 (mitogen-activated protein kinase kinase kinase kinase 5): biochemical pActivity 5.9
- MAPKAPK3 (MAPK activated protein kinase 3): biochemical pActivity 5.8
- AKT3 (AKT serine/threonine kinase 3): biochemical pActivity 5.8
- STK3 (serine/threonine kinase 3): biochemical pActivity 5.6
- PHKG2 (phosphorylase kinase catalytic subunit gamma 2): biochemical pActivity 5.8
- CAMK2D (calcium/calmodulin dependent protein kinase II delta): biochemical pActivity 5.6
- TAOK1 (TAO kinase 1): biochemical pActivity 5.5
- PLK3 (polo like kinase 3): biochemical pActivity 6.1
- MARK2 (microtubule affinity regulating kinase 2): biochemical pActivity 5.5
- CDC42BPA (CDC42 binding protein kinase alpha): biochemical pActivity 5.9
- MAP4K4 (mitogen-activated protein kinase kinase kinase kinase 4): biochemical pActivity 5.4
- GSK3B (glycogen synthase kinase 3 beta): biochemical pActivity 6.3
- RPS6KA3 (ribosomal protein S6 kinase A3): biochemical pActivity 6.2
- MAP4K2 (mitogen-activated protein kinase kinase kinase kinase 2): biochemical pActivity 6.1
- CSNK1G2 (casein kinase 1 gamma 2): biochemical pActivity 5.7
- PAK4 (p21 (RAC1) activated kinase 4): biochemical pActivity 5.7
- SYK (spleen associated tyrosine kinase): biochemical pActivity 5.8
- CSNK1G3 (casein kinase 1 gamma 3): biochemical pActivity 6.0
- PRKX (protein kinase cAMP-dependent X-linked catalytic subunit): biochemical pActivity 5.9
- CDC7 (cell division cycle 7): biochemical pActivity 5.9
- DYRK1A (dual specificity tyrosine phosphorylation regulated kinase 1A): biochemical pActivity 5.3
- ROS1 (ROS proto-oncogene 1, receptor tyrosine kinase): biochemical pActivity 5.7
- NEK4 (NIMA related kinase 4): biochemical pActivity 5.7
- PIM3 (Pim-3 proto-oncogene, serine/threonine kinase): biochemical pActivity 6.3
- PRKD3 (protein kinase D3): biochemical pActivity 5.5
- PTK2B (protein tyrosine kinase 2 beta): biochemical pActivity 5.8
- AURKB (aurora kinase B): biochemical pActivity 6.5
- PRKD2 (protein kinase D2): biochemical pActivity 5.7
- DYRK4 (dual specificity tyrosine phosphorylation regulated kinase 4): biochemical pActivity 6.1
- CDK5 (cyclin dependent kinase 5): biochemical pActivity 6.1
- PRKCG (protein kinase C gamma): biochemical pActivity 5.7
- DAPK3 (death associated protein kinase 3): biochemical pActivity 6.1
- NEK2 (NIMA related kinase 2): biochemical pActivity 6.2
- CDK2 (cyclin dependent kinase 2): biochemical pActivity 5.6
- PIM2 (Pim-2 proto-oncogene, serine/threonine kinase): biochemical pActivity 6.3
- MARK3 (microtubule affinity regulating kinase 3): biochemical pActivity 5.3
- PAK1 (p21 (RAC1) activated kinase 1): biochemical pActivity 5.7
- CSNK2A1 (casein kinase 2 alpha 1): biochemical pActivity 5.8
- PIM1 (Pim-1 proto-oncogene, serine/threonine kinase): biochemical pActivity 6.1
- AKT2 (AKT serine/threonine kinase 2): biochemical pActivity 5.9
- AURKA (aurora kinase A): biochemical pActivity 6.1
- CLK4 (CDC like kinase 4): biochemical pActivity 5.5
- PLK4 (polo like kinase 4): biochemical pActivity 6.1
- AKT1 (AKT serine/threonine kinase 1): biochemical pActivity 5.9
- PLK1 (polo like kinase 1): biochemical pActivity 5.8
- RPS6KB1 (ribosomal protein S6 kinase B1): biochemical pActivity 5.8
